# monoatomic cation:bicarbonate symporter activity

Organism: Danio rerio
Source: Gene Ontology annotations
Aspect: molecular function
Evidence codes: IBA biological aspect of ancestor

Enables the transfer of a solute or solutes from one side of a membrane to the other according to the reaction: monoatomic cation(out) + HCO3-(out) = monoatomic cation(in) + HCO3-(in).

Genes annotated directly: enables, IBA (5):
- slc39a10 (solute carrier family 39 member 10)
- slc39a14 (solute carrier family 39 member 14)
- slc39a5 (solute carrier family 39 member 5)
- slc39a6 (solute carrier family 39 member 6)
- slc39a8 (solute carrier family 39 member 8)

Further genes annotated to more specific terms (3):
slc4a4b, slc4a4a, slc4a7

Identifier: GO:0140410
Synonyms: monoatomic cation:hydrogencarbonate symporter activity
Parent terms: is a bicarbonate transmembrane transporter activity; is a solute:monoatomic cation symporter activity
Child terms with annotated genes: sodium:bicarbonate symporter activity (3)
